Disease: Intimal Hyperplasia
Species: Rattus norvegicus
Database: Rat Genome Database disease ontology annotations
Description: The process by which the cell population increases within the innermost layer of the arterial wall, occurring pathologically in pulmonary hypertension, atherosclerosis, after angioplasty, in transplanted organs, and in vein grafts.
Identifier: DOID:9005396
Synonyms: neointimal hyperplasia
Parent terms: is a Hyperplasia
Child terms with annotated genes: Neointima (59)
Evidence codes: IEP expression pattern; IMP mutant phenotype; ISO sequence orthology

Genes annotated directly (18):
- Pcna (proliferating cell nuclear antigen): treatment, IMP PMID:8104336
- Icam1 (intercellular adhesion molecule 1): treatment, IMP PMID:9118520
- Dusp1 (dual specificity phosphatase 1): treatment, IEP PMID:21964194
- Mdm2 (MDM2 proto-oncogene): treatment, ISO PMID:21498419
- Mmp7 (matrix metallopeptidase 7): IEP PMID:20098355
- Mapk1 (mitogen activated protein kinase 1): ameliorates, IMP PMID:23498803 | treatment, IEP PMID:21964194
- Pten (phosphatase and tensin homolog): ameliorates, ISO PMID:15569824
- Cx3cr1 (C-X3-C motif chemokine receptor 1): ISO PMID:20836883
- Pdgfrb (platelet derived growth factor receptor beta): treatment, IMP PMID:10982551
- Klf5 (KLF transcription factor 5): IEP PMID:11120052
- Nos3 (nitric oxide synthase 3): treatment, ISO PMID:9576106
- Nrp1 (neuropilin 1): ameliorates, IMP PMID:26410366
- Foxo3 (forkhead box O3): ISO PMID:15662024
- Npr2 (natriuretic peptide receptor 2): ameliorates, IMP PMID:26410366
- Ccr2 (C-C motif chemokine receptor 2): ISO PMID:20836883
- Pdgfd (platelet derived growth factor D): IEP PMID:15752751
- Egr1 (early growth response 1): treatment, IMP PMID:23774133
- Cdk2 (cyclin dependent kinase 2): treatment, ISO PMID:8104336

Further genes annotated to more specific terms (57):
- Ager (advanced glycosylation end product-specific receptor)
- Agt (angiotensinogen)
- Akt1 (AKT serine/threonine kinase 1)
- Anxa2 (annexin A2)
- Atp2a2 (ATPase sarcoplasmic/endoplasmic reticulum Ca2+ transporting 2)
- Atp7a (ATPase copper transporting alpha)
- Axl (Axl receptor tyrosine kinase)
- Becn1 (beclin 1)
- Carmn (cardiac mesoderm enhancer-associated non-coding RNA)
- Clu (clusterin)
- Cybb (cytochrome b-245 beta chain)
- Drd4 (dopamine receptor D4)
- Ece1 (endothelin converting enzyme 1)
- Entpd1 (ectonucleoside triphosphate diphosphohydrolase 1)
- Epc1 (enhancer of polycomb 1)
- Erbb4 (erb-b2 receptor tyrosine kinase 4)
- F3 (coagulation factor III, tissue factor)
- Fgf2 (fibroblast growth factor 2)
- Fgfr1 (Fibroblast growth factor receptor 1)
- Flt1 (Fms related receptor tyrosine kinase 1)
- Foxo4 (forkhead box O4)
- Gas6 (growth arrest specific 6)
- Gata2 (GATA binding protein 2)
- Hmox1 (heme oxygenase 1)
- Igf1 (insulin-like growth factor 1)
- Iqgap1 (IQ motif containing GTPase activating protein 1)
- Irf8 (interferon regulatory factor 8)
- Lgals3 (galectin 3)
- Map3k5 (mitogen-activated protein kinase kinase kinase 5)
- Mir125a (microRNA 125a)
- Mir126b (microRNA 126b)
- Mmp2 (matrix metallopeptidase 2)
- Mmp9 (matrix metallopeptidase 9)
- Myb (MYB proto-oncogene, transcription factor)
- Nqo2 (N-ribosyldihydronicotinamide:quinone dehydrogenase 2)
- Nrg1 (neuregulin 1)
- Pak1 (p21 (RAC1) activated kinase 1)
- Parp1 (poly (ADP-ribose) polymerase 1)
- Pdgfb (platelet derived growth factor subunit B)
- Pdgfra (platelet derived growth factor receptor alpha)
- Pin1 (peptidylprolyl cis/trans isomerase, NIMA-interacting 1)
- Pkn1 (protein kinase N1)
- Poldip2 (DNA polymerase delta interacting protein 2)
- Ptk2b (protein tyrosine kinase 2 beta)
- Ptprc (protein tyrosine phosphatase, receptor type, C)
- S1pr1 (sphingosine-1-phosphate receptor 1)
- Selp (selectin P)
- Senp1 (SUMO specific peptidase 1)
- Serpine1 (serpin family E member 1)
- Spon2 (spondin 2)
- Spon2<em1Holi>
- Ssh1 (slingshot protein phosphatase 1)
- Stat4 (signal transducer and activator of transcription 4)
- Stim1 (stromal interaction molecule 1)
- Tfpi (tissue factor pathway inhibitor)
- Timm44 (translocase of inner mitochondrial membrane 44)
- Yy1 (YY1 transcription factor)
